muscle organ morphogenesis (GO:0048644)
Homo sapiens, miEAA, GO Annotations indirect mature

microRNAs (3):
hsa-miR-1180-3p, hsa-miR-484, hsa-miR-744-5p
